# dusp4

Organism: Homo sapiens
Source: Harmonizome dataset GeneRIF Biological Term Annotations
Set type: biological term
Association: gene-biological term associations from literature-supported statements describing functions of genes
Measurement: association by literature curation

dual specificity phosphatase 4. The protein encoded by this gene is a member of the dual specificity protein phosphatase subfamily. These phosphatases inactivate their target kinases by dephosphorylating both the phosphoserine/threonine and phosphotyrosine residues. They negatively regulate members of the mitogen-activated protein (MAP) kinase superfamily (MAPK/ERK, SAPK/JNK, p38), which are associated with cellular proliferation and differentiation. Different members of the family of dual specificity phosphatases show distinct substrate specificities for various MAP kinases, different tissue distribution and subcellular localization, and different modes of inducibility of their expression by extracellular stimuli. This gene product inactivates ERK1, ERK2 and JNK, is expressed in a variety of tissues, and is localized in the nucleus. Two alternatively spliced transcript variants, encoding distinct isoforms, have been observed for this gene. In addition, multiple polyadenylation sites have been reported. [provided by RefSeq, Jul 2008] (NCBI Entrez Gene Database, 1846)

Genes (12):
DUSP1 DUSP4 DUSP5 EGFR GPX1 KRAS LMNA MAPK1 MAPK3 NFKB1 SMYD3 TEK
